Organism: Sus scrofa
Source: Gene Ontology annotations
Aspect: biological process
Evidence codes: IEA electronic annotation

Genes annotated directly (1):
- TREM2 (triggering receptor expressed on myeloid cells 2): involved in, IEA

GO term: positive regulation of complement activation, classical pathway
Any process that activates or increases the frequency, rate or extent of complement activation by the classical pathway.
Identifier: GO:0045960
Synonyms: positive regulation of complement cascade, classical pathway; up regulation of complement activation, classical pathway; up-regulation of complement activation, classical pathway; upregulation of complement activation, classical pathway
Parent terms: is a positive regulation of humoral immune response mediated by circulating immunoglobulin; is a regulation of complement activation, classical pathway; is a positive regulation of complement activation
Regulates: positively regulates complement activation, classical pathway
